Hydroxysteroid dehydrogenase 3-beta (HSD3B)
Therapeutic Target Database, literature-reported target

Gene: HSD3B1; HSD3B2
Synonyms: 3 beta-hydroxysteroid dehydrogenase/Delta 5-->4-isomerase
Class: Short-chain dehydrogenases reductase
Function: Catalyzes the biosynthesis of the steroid progesterone from pregnenolone, 17-hydroxyprogesterone from 17-hydroxypregnenolone, and androstenedione from dehydroepiandrosterone (DHEA) in the adrenal gland.  Also catalyzes the oxidative conversion of 5-3-hydroxysteroids to the 4-3-keto configuration and is, therefore, essential for the biosynthesis of all classes of hormonal steroids, namely progesterone, glucocorticoids, mineralocorticoids, androgens, and estrogens.

Drugs by highest clinical status
Investigative: 4-MA (inhibitor); 17 beta-N,N-diethylcarbamoyl-4-aza-5 alpha-androstan-3-one (4MA) (inhibitor); Equilenin (inhibitor); Epostane (inhibitor); 5alpha-Androstan-3,17-Dione (inhibitor); 4-ANDROSTENE-3-17-DIONE (agonist); 2-Sulfhydryl-Ethanol (inhibitor)
